Lagothrix lagotricha: curated Gene Ontology annotations
Source: UniProt-GOA
Evidence codes: ISS sequence or structural similarity

activation of innate immune response (biological process, GO:0002218)
- TRIM5 (Tripartite motif-containing protein 5): involved in, ISS

branching involved in ureteric bud morphogenesis (biological process, GO:0001658)
- SIX1 (Homeobox protein SIX1): involved in, ISS

defense response to virus (biological process, GO:0051607)
- APOBEC3G (DNA dC->dU-editing enzyme APOBEC-3G): involved in, ISS

embryonic cranial skeleton morphogenesis (biological process, GO:0048701)
- SIX1: involved in, ISS

embryonic skeletal system morphogenesis (biological process, GO:0048704)
- SIX1: involved in, ISS

epithelial cell differentiation (biological process, GO:0030855)
- SIX1: involved in, ISS

generation of neurons (biological process, GO:0048699)
- SIX1: involved in, ISS

glycoprotein biosynthetic process (biological process, GO:0009101)
- FUT1 (Galactoside alpha-(1,2)-fucosyltransferase 1): involved in, ISS

inner ear development (biological process, GO:0048839)
- SIX1: involved in, ISS

inner ear morphogenesis (biological process, GO:0042472)
- SIX1: involved in, ISS

kidney development (biological process, GO:0001822)
- SIX1: involved in, ISS

low-density lipoprotein particle receptor catabolic process (biological process, GO:0032802)
- PCSK9 (Proprotein convertase subtilisin/kexin type 9): involved in, ISS

mesonephric tubule formation (biological process, GO:0072172)
- SIX1: involved in, ISS

metanephric mesenchyme development (biological process, GO:0072075)
- SIX1: involved in, ISS

myoblast migration (biological process, GO:0051451)
- SIX1: involved in, ISS

negative regulation of neuron apoptotic process (biological process, GO:0043524)
- SIX1: involved in, ISS

olfactory bulb development (biological process, GO:0021772)
- FUT1: involved in, ISS

organ induction (biological process, GO:0001759)
- SIX1: involved in, ISS

pattern specification process (biological process, GO:0007389)
- SIX1: involved in, ISS

positive regulation of DNA-templated transcription (biological process, GO:0045893)
- SIX1: involved in, ISS

positive regulation of MAPK cascade (biological process, GO:0043410)
- TRIM5: involved in, ISS

positive regulation of branching involved in ureteric bud morphogenesis (biological process, GO:0090190)
- SIX1: involved in, ISS

positive regulation of brown fat cell differentiation (biological process, GO:0090336)
- SIX1: involved in, ISS

positive regulation of canonical NF-kappaB signal transduction (biological process, GO:0043123)
- TRIM5: involved in, ISS

positive regulation of cell-matrix adhesion (biological process, GO:0001954)
- FUT1: involved in, ISS

positive regulation of endothelial cell migration (biological process, GO:0010595)
- FUT1: involved in, ISS

positive regulation of endothelial cell-matrix adhesion (biological process, GO:1904906)
- FUT1: involved in, ISS

positive regulation of sprouting angiogenesis (biological process, GO:1903672)
- FUT1: involved in, ISS

positive regulation of transcription by RNA polymerase II (biological process, GO:0045944)
- SIX1: involved in, ISS

positive regulation of ureteric bud formation (biological process, GO:0072107)
- SIX1: involved in, ISS

protein K63-linked ubiquitination (biological process, GO:0070534)
- TRIM5: involved in, ISS

regulation of DNA-templated transcription (biological process, GO:0006355)
- SIX1: involved in, ISS

regulation of branch elongation involved in ureteric bud branching (biological process, GO:0072095)
- SIX1: involved in, ISS

regulation of lipopolysaccharide-mediated signaling pathway (biological process, GO:0031664)
- TRIM5: involved in, ISS

regulation of neuron apoptotic process (biological process, GO:0043523)
- PCSK9: involved in, ISS

regulation of neuron differentiation (biological process, GO:0045664)
- SIX1: involved in, ISS

removal of superoxide radicals (biological process, GO:0019430)
- MB (Myoglobin): involved in, ISS

respiratory electron transport chain (biological process, GO:0022904)
- UQCRFS1 (Cytochrome b-c1 complex subunit Rieske, mitochondrial): involved in, ISS

skeletal muscle tissue development (biological process, GO:0007519)
- SIX1: involved in, ISS

thymus development (biological process, GO:0048538)
- SIX1: involved in, ISS

thyroid gland development (biological process, GO:0030878)
- SIX1: involved in, ISS

transposable element silencing (biological process, GO:0010526)
- APOBEC3G: involved in, ISS

ureteric bud development (biological process, GO:0001657)
- SIX1: involved in, ISS

Golgi apparatus (cellular component, GO:0005794)
- PCSK9: located in, ISS

P-body (cellular component, GO:0000932)
- TRIM5: located in, ISS
- APOBEC3G: located in, ISS

cell surface (cellular component, GO:0009986)
- PCSK9: located in, ISS

cytoplasm (cellular component, GO:0005737)
- TRIM5: located in, ISS
- PCSK9: located in, ISS
- APOBEC3G: located in, ISS
- SIX1: located in, ISS

cytoplasmic ribonucleoprotein granule (cellular component, GO:0036464)
- TRIM5: located in, ISS

cytosol (cellular component, GO:0005829)
- SNCA (Alpha-synuclein): located in, ISS

early endosome (cellular component, GO:0005769)
- PCSK9: located in, ISS

endoplasmic reticulum (cellular component, GO:0005783)
- PCSK9: located in, ISS

extracellular region (cellular component, GO:0005576)
- SNCA: located in, ISS

late endosome (cellular component, GO:0005770)
- PCSK9: located in, ISS

lysosome (cellular component, GO:0005764)
- PCSK9: located in, ISS

membrane (cellular component, GO:0016020)
- SNCA: located in, ISS

mitochondrial inner membrane (cellular component, GO:0005743)
- MT-CO2 (Cytochrome c oxidase subunit 2): located in, ISS

mitochondrion (cellular component, GO:0005739)
- UQCRFS1: located in, ISS

nucleus (cellular component, GO:0005634)
- TRIM5: located in, ISS
- APOBEC3G: located in, ISS
- SIX1: located in, ISS
- SNCA: located in, ISS

respiratory chain complex IV (cellular component, GO:0045277)
- MT-CO2: part of, ISS

ribonucleoprotein complex (cellular component, GO:1990904)
- APOBEC3G: part of, ISS

sarcoplasm (cellular component, GO:0016528)
- MB: located in, ISS

synapse (cellular component, GO:0045202)
- SNCA: located in, ISS

transcription regulator complex (cellular component, GO:0005667)
- SIX1: part of, ISS

DNA-binding transcription factor activity (molecular function, GO:0003700)
- SIX1: enables, ISS

alpha-(1,2)-fucosyltransferase activity (molecular function, GO:0031127)
- FUT1: enables, ISS

apolipoprotein binding (molecular function, GO:0034185)
- PCSK9: enables, ISS

copper ion binding (molecular function, GO:0005507)
- SNCA: enables, ISS

cytidine deaminase activity (molecular function, GO:0004126)
- APOBEC3G: enables, ISS

cytochrome-c oxidase activity (molecular function, GO:0004129)
- MT-CO2: enables, ISS; contributes to, ISS

identical protein binding (molecular function, GO:0042802)
- SNCA: enables, ISS

low-density lipoprotein particle binding (molecular function, GO:0030169)
- PCSK9: enables, ISS

nitrite reductase activity (molecular function, GO:0098809)
- MB: enables, ISS

oxygen carrier activity (molecular function, GO:0005344)
- MB: enables, ISS

pattern recognition receptor activity (molecular function, GO:0038187)
- TRIM5: enables, ISS

peroxidase activity (molecular function, GO:0004601)
- MB: enables, ISS

quinol-cytochrome-c reductase activity (molecular function, GO:0008121)
- UQCRFS1: enables, ISS

sequence-specific DNA binding (molecular function, GO:0043565)
- SIX1: enables, ISS

ubiquitin-protein transferase activity (molecular function, GO:0004842)
- TRIM5: enables, ISS

very-low-density lipoprotein particle binding (molecular function, GO:0034189)
- PCSK9: enables, ISS
